# zygote asymmetric cell division

Organism: Sus scrofa
Source: Gene Ontology annotations
Aspect: biological process
Evidence codes: IEA electronic annotation

The division of the zygote into two daughter cells that will adopt developmentally distinct potentials.

Genes annotated directly (1):
- RGS14 (regulator of G protein signaling 14): involved in, IEA

Identifier: GO:0010070
Parent terms: is a asymmetric cell division
